retinal degeneration
Rattus norvegicus, Alliance of Genome Resources disease annotations

A retinal disease that is characterized by deterioration of the retina caused by the progressive and eventual death of the cells of the retina.

Identifier: DOID:8466
Synonyms: degeneration of retina; retina degeneration; retinal degenerations
Parent terms: is a retinal disease; is a eye degenerative disease
Child terms with annotated genes: Bietti crystalline corneoretinal dystrophy (1); infantile cerebellar-retinal degeneration (1); late-onset retinal degeneration (2); Senior-Loken syndrome 7 (1); Zeitz-Han retinal dystrophy (1); enhanced S-cone syndrome (2); hereditary spastic paraplegia 15 (1); Joubert syndrome 4 (3); Sveinsson chorioretinal atrophy (1); pigmented paravenous chorioretinal atrophy (1); snowflake vitreoretinal degeneration (1); retinitis pigmentosa (167); retinal drusen (2); macular degeneration (107); retinoschisis (2); fundus dystrophy (212); Choroideremia (2)
Evidence codes: IAGP association of genotype and phenotype; IDA direct assay; IEA electronic annotation; IEP expression pattern; IMP mutant phenotype

Associated genes (70):
- Abca4 (ATP binding cassette subfamily A member 4): implicated via orthology, IEA based on ABCA4 (Hsa)
- Acsl3 (acyl-CoA synthetase long-chain family member 3): marker, IEP PMID:34781030
- Acvr1c (activin A receptor type 1C): marker, IEP PMID:29713904
- Asns (asparagine synthetase (glutamine-hydrolyzing)): marker, IEP PMID:29713904
- Bard1 (BRCA1 associated RING domain 1): marker, IEP PMID:29713904
- Bax (BCL2 associated X, apoptosis regulator): marker, IEP PMID:24166353
- Bcl2 (BCL2, apoptosis regulator): marker, IEP PMID:24166353 | implicated via orthology, IEA based on BCL2 (Hsa)
- Bdnf (brain-derived neurotrophic factor): implicated, IDA PMID:12454046
- C3 (complement C3): marker, IEP PMID:21467172; IEP PMID:21571681
- Card9 (caspase recruitment domain family, member 9): marker, IEP PMID:29713904
- Cdkn1a (cyclin-dependent kinase inhibitor 1A): marker, IEP PMID:29713904
- Cep290 (centrosomal protein 290): implicated via orthology, IEA based on cep290 (Dre)
- Cfb (complement factor B): marker, IEP PMID:21467172
- Cfh (complement factor H): marker, IEP PMID:21467172
- Clu (clusterin): marker, IEP PMID:18085470
- Col2a1 (collagen type II alpha 1 chain): implicated via orthology, IEA based on COL2A1 (Hsa)
- Crh (corticotropin releasing hormone): marker, IEP PMID:29713904
- Crx (cone-rod homeobox): implicated via orthology, IEA based on CRX (Hsa), oc (Dme)
- Crygc (crystallin, gamma C): implicated, IDA PMID:16602829
- Cs (citrate synthase): implicated via orthology, IEA based on Cs1 (Dme)
- Dctn2 (dynactin subunit 2): implicated via orthology, IEA based on DCTN2-p50 (Dme)
- Dmd (dystrophin): marker, IEP PMID:10359335
- Fcgr1a (Fc gamma receptor 1A): marker, IEP PMID:29713904
- Fscn2 (fascin actin-bundling protein 2, retinal): implicated via orthology, IEA based on Fscn2 (Mmu)
- Gpx4 (glutathione peroxidase 4): marker, IEP PMID:34781030
- Hdac4 (histone deacetylase 4): implicated via orthology, IEA based on HDAC4 (Hsa)
- Hgf (hepatocyte growth factor): implicated via orthology, IEA based on HGF (Hsa)
- Ift122 (intraflagellar transport 122): implicated via orthology, IEA based on ift122 (Dre)
- Ift172 (intraflagellar transport 172): implicated via orthology, IEA based on Ift172 (Mmu)
- Inhba (inhibin subunit beta A): marker, IEP PMID:29713904
- Kcnh8 (potassium voltage-gated channel subfamily H member 8): marker, IEP PMID:29713904
- Kcnj10 (potassium inwardly-rectifying channel, subfamily J, member 10): marker, IEP PMID:22055109
- Lck (LCK proto-oncogene, Src family tyrosine kinase): marker, IEP PMID:29713904
- Lcn2 (lipocalin 2): implicated, IMP PMID:30574656; IDA PMID:30574656
- Mertk (MER proto-oncogene, tyrosine kinase): implicated, IDA PMID:11592982; IAGP PMID:11592982
- Ndufaf6 (NADH:ubiquinone oxidoreductase complex assembly factor 6): implicated via orthology, IEA based on sicily (Dme)
- Nmnat1 (nicotinamide nucleotide adenylyltransferase 1): implicated via orthology, IEA based on Nmnat1 (Mmu)
- Nos3 (nitric oxide synthase 3): implicated, IDA PMID:16209285 | marker, IEP PMID:16209285
- Ofd1 (Ofd1 centriole and centriolar satellite protein): marker, IEP PMID:27196396
- Opn4 (opsin 4): implicated via orthology, IEA based on ninaE (Dme)
- Otx1 (orthodenticle homeobox 1): implicated via orthology, IEA based on oc (Dme)
- Park7 (Parkinsonism associated deglycase): implicated via orthology, IEA based on park7 (Dre)
- Pde6b (phosphodiesterase 6B): implicated via orthology, IEA based on Pde6b (Mmu)
- Pde6c (phosphodiesterase 6C): implicated via orthology, IEA based on pde6c (Dre)
- Pdha1 (pyruvate dehydrogenase E1 subunit alpha 1): implicated via orthology, IEA based on Pdha1 (Dme)
- Pdha1l1 (pyruvate dehydrogenase (lipoamide) alpha 1-like 1): implicated via orthology, IEA based on Pdha1 (Dme)
- Pdha2 (pyruvate dehydrogenase E1 subunit alpha 2): implicated via orthology, IEA based on Pdha1 (Dme)
- Pf4 (platelet factor 4): marker, IEP PMID:29713904
- Phlda1 (pleckstrin homology-like domain, family A, member 1): marker, IEP PMID:29713904
- Pkd2 (polycystin 2, transient receptor potential cation channel): implicated via orthology, IEA based on PKD2 (Hsa)
- Plcb4 (phospholipase C, beta 4): implicated via orthology, IEA based on norpA (Dme)
- Prnp (prion protein): marker, IEP PMID:34781030
- Prom2 (prominin 2): implicated via orthology, IEA based on prom (Dme)
- Prph2 (peripherin 2): implicated via orthology, IEA based on PRPH2 (Hsa)
- Ptprc (protein tyrosine phosphatase, receptor type, C): marker, IEP PMID:29713904
- Rab6a (RAB6A, member RAS oncogene family): implicated via orthology, IEA based on Rab6 (Dme)
- Rab6b (RAB6B, member RAS oncogene family): implicated via orthology, IEA based on Rab6 (Dme)
- Rd3 (RD3 regulator of GUCY2D): implicated via orthology, IEA based on RD3 (Hsa)
- Saxo6 (stabilizer of axonemal microtubules 6): implicated via orthology, IEA based on Saxo6 (Mmu)
- Sco1 (synthesis of cytochrome C oxidase 1): implicated via orthology, IEA based on Scox (Dme)
- Serpinf1 (serpin family F member 1): implicated via orthology, IEA based on SERPINF1 (Hsa)
- Sh3rf1 (SH3 domain containing ring finger 1): marker, IEP PMID:29713904
- Sox2 (SRY-box transcription factor 2): marker, IEP PMID:31933849
- Tbx5 (T-box transcription factor 5): marker, IEP PMID:29713904
- Tfpi2 (tissue factor pathway inhibitor 2): implicated via orthology, IEA based on TFPI2 (Hsa)
- Vcan (versican): implicated via orthology, IEA based on VCAN (Hsa)
- Vdac1 (voltage-dependent anion channel 1): implicated via orthology, IEA based on porin (Dme)
- Vdac2 (voltage-dependent anion channel 2): implicated via orthology, IEA based on porin (Dme)
- Vdac3 (voltage-dependent anion channel 3): implicated via orthology, IEA based on porin (Dme)
- Vdr (vitamin D receptor): marker, IEP PMID:29713904

Further genes annotated to more specific terms (281):
Topors, Clrn1, Arl2bp, Pomgnt1, Prps2, Bmp4, Eln, Ift140, Cep250, Klc4, Rbp4, Mir23a, Nrl, Prpf31, Cat, Sirt1, Zmat2, Sod1, Apoh, Cfap20, Cwc27, Kcnj13, Ift43, Cdh3, Slc6a6,
Tyr, Sag, Cfap418, Rnu6-8, Pnpla7, Alpk1, Nphp1, Ccr2, Grin2b, Rnu4-2, Kdr, Cntf, Ccl12, Nek2, Esr1, Nek2l1, Med12, Ppp2r3c, Rlbp1, Cnga1, Hkdc1, Whrn, Impdh1, Fdxr, Rnu6-1,
Agbl5, Wdr19, Tulp1, C9, Cln3, Prps1, Loxl1, Vwa8, Tra2b, Tlr2, Rab28, Tbc1d32, Prdm13, Tead1, Rs1, Tfam, Ppargc1a, Nqo1, Rpgrip1l, Iqcb1, Pcyt1a, Timp2, Idh3b, Cd36, Fsd1l,
Rpgr, Hsc70-ps1, Dhdds, Rdh11, Cc2d2a, Igf1, Hspa8, Crp, Tlr3, Fbln5, Ercc6, Rdh5, Pcdh15, Lrat, Aco2, Tlr4, Pdgfrb, Adam9, Clec3b, Hspa8-ps23, Chst6, Rgr, Unc119, Cfhr1, Pitpnm3,
Klhl7, Cd46, Mfrp, Fas, LOC100911093, Samd7, Cacna1f, Cdhr1, Cnnm4, Exosc2, mt-Nd4, Prcd, Il6, Adipor1, Znf408, Sod2, Bax-ps2, Pten, Stx3, Bbs2, Pde6a, Slc7a14, Fgfr2, Mak, Mir204,
Gucy2e, Cdkn1b, mt-Atp6, Prpf8, Kiaa1549, Ngf, Arl6, Aipl1, Crb1, Epo, Kiz, Guca1a, Ahi1, Hars2, Serpine1, Poc1b, Hk1, Rp1l1, Ctnna1, Rims2, Cngb1, Rp1, Efemp1, Pon1, Prpf3,
Cryab, Arsg, Gstm1, Ercc2, Arhgef18, Dact2, Ubap1l, Tlcd3b, Prom1, Hif1a, Vldlr, Bad, Timp1, Idh3a, Ccdc66, Epg5, Chm, Flt1, Pcare, Cerkl, Myo7a, Fbn2, Nfe2l2, Crb2, Trnt1,
Impg2, Htra1, Impg1, Cacng3, Reep6, Espn, Agtpbp1, Il17a, Apoe, Chml, Rp9, Nphp4, Rbp3, Cfap410, Cdh23, Prps1l1, Fam161a, C2, Idh3g, Pdgfb, Hgsnat, Spata7, Snrnp200, Nr2e3, Rpe65,
Srsf10, Gnat2, Pde6g, Ahr, Mmp2, Aifm1, Zfp513, Ca4, Mmp9, Slc4a7, Ttc8, Tub, Rom1, Gstp1, Rnu6-9, Cyp4v3, Rpgrip1, Arl3, Mfsd8, Hmcn1, Gstm2, Bcan, Elovl4, Sema4a, Guca1b,
Gsr, Dhx38, Itm2b, Ush1c, Tmem216, Sdccag8, Cfhr2l1, Cib2, Alms1, Prpf4, Pnpla6, Zfyve26, Cx3cr1, Mapkapk3, Clcc1, Gstm5, Best1, Vegfa, Igfbp2, Hars1, Ttll5, Mthfr, Serping1, Rcbtb1, Rho,
Ift27, Prps1l3, Mt2, Igf1r, Rdh8, Tmem67, Rp2, Kl, Apob, Cryba1, C1qtnf5, Cfi, Cst3, Adgrv1, Mir210, Ush2a, Prpf6, Ccl2, Dram2, Gstt1, Timp3, Edn1, Anxa5, Ush1g, Flvcr1,
Pigt, Kif3b, Pdzd7, Abhd12, Fgf2, Cacna2d4
